Set: threonines
Species: Homo sapiens
Database: Harmonizome dataset Phosphosite Textmining Biological Term Annotations
Set type: biological term
Association: protein-biological term associations by occurrence of biological term in abstracts of publications describing phosphosite on protein
Measurement: association by text-mining

Genes (66):
- ATF2 (activating transcription factor 2)
- AURKC (aurora kinase C)
- BCL2L1 (BCL2 like 1)
- CAMK2A (calcium/calmodulin dependent protein kinase II alpha)
- CCR7 (C-C motif chemokine receptor 7)
- CDC5L (cell division cycle 5 like)
- CFTR (CF transmembrane conductance regulator)
- CHEK2 (checkpoint kinase 2)
- CIZ1 (CDKN1A interacting zinc finger protein 1)
- CNR1 (cannabinoid receptor 1)
- EIF2AK2 (eukaryotic translation initiation factor 2 alpha kinase 2)
- EIF4EBP1 (eukaryotic translation initiation factor 4E binding protein 1)
- ETV1 (ETS variant transcription factor 1)
- EZH2 (enhancer of zeste 2 polycomb repressive complex 2 subunit)
- F2R (coagulation factor II thrombin receptor)
- FOXO4 (forkhead box O4)
- FSHR (follicle stimulating hormone receptor)
- FXYD1 (FXYD domain containing ion transport regulator 1)
- GRIK2 (glutamate ionotropic receptor kainate type subunit 2)
- HSP90AA1 (heat shock protein 90 alpha family class A member 1)
- IRS1 (insulin receptor substrate 1)
- ITGB1 (integrin subunit beta 1)
- JUN (Jun proto-oncogene, AP-1 transcription factor subunit)
- LEF1 (lymphoid enhancer binding factor 1)
- LTB4R (leukotriene B4 receptor)
- MAFA (MAF bZIP transcription factor A)
- MAP2 (microtubule associated protein 2)
- MAP2K1 (mitogen-activated protein kinase kinase 1)
- MAPT (microtubule associated protein tau)
- MEF2A (myocyte enhancer factor 2A)
- MELK (maternal embryonic leucine zipper kinase)
- MYL9 (myosin light chain 9)
- NCAPG (non-SMC condensin I complex subunit G)
- NPR1 (natriuretic peptide receptor 1)
- NPR2 (natriuretic peptide receptor 2)
- PAX6 (paired box 6)
- PCBP1 (poly(rC) binding protein 1)
- PDE6G (phosphodiesterase 6G)
- PDIA6 (protein disulfide isomerase family A member 6)
- POLR2A (RNA polymerase II subunit A)
- PPP1R12A (protein phosphatase 1 regulatory subunit 12A)
- PPP1R14A (protein phosphatase 1 regulatory inhibitor subunit 14A)
- PRKCB (protein kinase C beta)
- RB1 (RB transcriptional corepressor 1)
- RHO (rhodopsin)
- RPS6KB1 (ribosomal protein S6 kinase B1)
- SCNN1B (sodium channel epithelial 1 subunit beta)
- SCNN1G (sodium channel epithelial 1 subunit gamma)
- SELP (selectin P)
- SLBP (stem-loop histone mRNA binding protein)
- SLC12A1 (solute carrier family 12 member 1)
- SLC12A2 (solute carrier family 12 member 2)
- SLC12A3 (solute carrier family 12 member 3)
- SLC6A3 (solute carrier family 6 member 3)
- SP1 (Sp1 transcription factor)
- SSTR2 (somatostatin receptor 2)
- SSTR5 (somatostatin receptor 5)
- STAT1 (signal transducer and activator of transcription 1)
- STK39 (serine/threonine kinase 39)
- SYT6 (synaptotagmin 6)
- TBXA2R (thromboxane A2 receptor)
- TCF7L2 (transcription factor 7 like 2)
- TGFBR1 (transforming growth factor beta receptor 1)
- TYR (tyrosinase)
- UNG (uracil DNA glycosylase)
- VCP (valosin containing protein)
